Organism: Mus musculus
Source: Alliance of Genome Resources curated wild-type expression
Aspect: anatomical structure
Further genes annotated only to more specific terms: 9630

Genes expressed here (14):
- Arid1a (AT-rich interaction domain 1A): (TS11, RNA in situ) PMID:21647563
- Bsg (basigin): (TS07, RNA in situ) PMID:9639355
- Cdh1 (cadherin 1): (TS09, immunohistochemistry) PMID:35726782
- Emb (embigin): (TS07, RNA in situ) PMID:9639355
- Fn1 (fibronectin 1): (TS10, immunohistochemistry) PMID:26845241
- Id1 (inhibitor of DNA binding 1, HLH protein): (TS07, RNA in situ) PMID:8989524
- Id3 (inhibitor of DNA binding 3): (TS07, RNA in situ) PMID:8989524
- Ino80 (INO80 complex subunit): (TS08, RNA in situ) PMID:26975355; (TS07, RNA in situ) PMID:26975355
- Itga5 (integrin alpha 5 (fibronectin receptor alpha)): (TS12, immunohistochemistry) PMID:26845241
- Nodal (nodal growth differentiation factor): (TS07, RNA in situ) PMID:26975355
- Otx2 (orthodenticle homeobox 2): (TS07, RNA in situ) PMID:26975355
- Platr4 (pluripotency associated transcript 4): (TS09, RNA in situ) PMID:36347239
- Shh (sonic hedgehog signaling molecule): (TS17, RNA in situ) PMID:24931720
- Sufu (SUFU negative regulator of hedgehog signaling): (TS18, RNA in situ) PMID:10920228

Structure: ectoderm
Identifier: EMAPA:35985
Parent terms: is a germ layer
Child terms with annotated genes: extraembryonic ectoderm (229); embryo ectoderm (9608)
